Gene set: Endochondral Ossification (GO:0001958)
Species: Homo sapiens
Database: Enrichr library GO Biological Process 2026
Set type: genes annotated to a Gene Ontology biological process
Resource: http://www.geneontology.org/

Genes (9):
FOXC1 TMEM119 SCX COL13A1 DLX5 FGFR3 INPPL1 MEF2C BMP4
